Organism: Candida dubliniensis CD36
Source: Gene Ontology annotations
Aspect: biological process
Evidence codes: IEA electronic annotation

Genes annotated directly: acts upstream of or within, IEA (9):
CCP1, GPX3, CD36_51470, GPX1, SVF1, CD36_00980, CD36_60860, CAT1, GPX2

Further genes annotated to more specific terms (18):
- CD36_81040 (uncharacterized protein)
- NAM7 (ATP-dependent RNA helicase)
- TRR1 (thioredoxin-disulfide reductase)
- TRP99 (Trp99p)
- AHP2 (Ahp2p)
- CCS1 (copper chaperone)
- TRX1 (thioredoxin)
- TDH3 (glyceraldehyde-3-phosphate dehydrogenase (phosphorylating))
- SOD3 (Sod3p)
- CD36_86310 (peroxiredoxin)
- PTC6 (type 2C protein phosphatase)
- YBP1 (Ybp1p)
- CAP1 (DNA-binding transcription factor)
- CD36_19090 (uncharacterized protein)
- GLR1 (glutathione-disulfide reductase)
- CD36_86140 (peroxiredoxin)
- HOG1 (mitogen-activated protein kinase)
- CD36_31360 (ubiquitin-specific protease)

GO term: response to oxidative stress
Any process that results in a change in state or activity of a cell or an organism (in terms of movement, secretion, enzyme production, gene expression, etc.) as a result of oxidative stress, a state often resulting from exposure to high levels of reactive oxygen species, e.g. superoxide anions, hydrogen peroxide (H2O2), and hydroxyl radicals.
Identifier: GO:0006979
Parent terms: is a response to stress
Child terms with annotated genes: response to reactive oxygen species (9); cellular response to oxidative stress (20); regulation of mRNA stability involved in response to oxidative stress (1)
